Organism: Homo sapiens
Source: miEAA, NPInter mature

microRNAs (157):
hsa-miR-101-3p, hsa-miR-105-3p, hsa-miR-106a-3p, hsa-miR-106b-3p, hsa-miR-10a-3p, hsa-miR-1224-3p, hsa-miR-1243, hsa-miR-1244, hsa-miR-1252-5p, hsa-miR-125b-2-3p, hsa-miR-126-3p, hsa-miR-1260a, hsa-miR-1260b, hsa-miR-127-5p, hsa-miR-128-3p, hsa-miR-129-5p, hsa-miR-133b, hsa-miR-136-3p, hsa-miR-138-2-3p, hsa-miR-139-3p, hsa-miR-143-3p, hsa-miR-144-3p, hsa-miR-146a-3p, hsa-miR-146b-3p, hsa-miR-147b-3p,
hsa-miR-154-3p, hsa-miR-15a-3p, hsa-miR-16-2-3p, hsa-miR-181a-2-3p, hsa-miR-181b-3p, hsa-miR-182-3p, hsa-miR-185-3p, hsa-miR-186-3p, hsa-miR-194-5p, hsa-miR-195-3p, hsa-miR-200b-5p, hsa-miR-200c-3p, hsa-miR-202-3p, hsa-miR-205-3p, hsa-miR-2053, hsa-miR-2054, hsa-miR-20b-3p, hsa-miR-21-3p, hsa-miR-216a-3p, hsa-miR-216b-5p, hsa-miR-219a-2-3p, hsa-miR-24-1-5p, hsa-miR-24-2-5p, hsa-miR-27a-3p, hsa-miR-27b-3p,
hsa-miR-302a-3p, hsa-miR-302c-3p, hsa-miR-3065-3p, hsa-miR-30a-3p, hsa-miR-30b-3p, hsa-miR-30c-1-3p, hsa-miR-30d-3p, hsa-miR-30e-3p, hsa-miR-3154, hsa-miR-3166, hsa-miR-3182, hsa-miR-3187-3p, hsa-miR-32-3p, hsa-miR-320a-3p, hsa-miR-320b, hsa-miR-320c, hsa-miR-320d, hsa-miR-320e, hsa-miR-331-3p, hsa-miR-34c-3p, hsa-miR-363-3p, hsa-miR-367-3p, hsa-miR-3681-3p, hsa-miR-374a-3p, hsa-miR-374b-3p,
hsa-miR-376a-3p, hsa-miR-376b-3p, hsa-miR-376c-3p, hsa-miR-379-3p, hsa-miR-380-3p, hsa-miR-382-3p, hsa-miR-411-3p, hsa-miR-425-3p, hsa-miR-4289, hsa-miR-429, hsa-miR-4306, hsa-miR-4307, hsa-miR-4328, hsa-miR-448, hsa-miR-452-3p, hsa-miR-454-3p, hsa-miR-4644, hsa-miR-4676-3p, hsa-miR-4770, hsa-miR-485-3p, hsa-miR-486-3p, hsa-miR-487a-3p, hsa-miR-490-3p, hsa-miR-493-3p, hsa-miR-495-3p,
hsa-miR-513a-3p, hsa-miR-513b-5p, hsa-miR-518e-3p, hsa-miR-519d-3p, hsa-miR-520f-3p, hsa-miR-526b-3p, hsa-miR-532-3p, hsa-miR-539-3p, hsa-miR-541-3p, hsa-miR-542-3p, hsa-miR-548a-5p, hsa-miR-548b-3p, hsa-miR-548c-3p, hsa-miR-548d-3p, hsa-miR-548h-5p, hsa-miR-548i, hsa-miR-548j-5p, hsa-miR-548k, hsa-miR-548l, hsa-miR-548m, hsa-miR-548n, hsa-miR-548s, hsa-miR-548v, hsa-miR-548w, hsa-miR-548x-3p,
hsa-miR-552-3p, hsa-miR-559, hsa-miR-562, hsa-miR-5688, hsa-miR-570-3p, hsa-miR-582-3p, hsa-miR-584-5p, hsa-miR-588, hsa-miR-589-3p, hsa-miR-590-3p, hsa-miR-600, hsa-miR-6088, hsa-miR-618, hsa-miR-633, hsa-miR-646, hsa-miR-649, hsa-miR-657, hsa-miR-665, hsa-miR-670-3p, hsa-miR-7-1-3p, hsa-miR-7-2-3p, hsa-miR-758-3p, hsa-miR-769-3p, hsa-miR-802, hsa-miR-877-3p,
hsa-miR-888-3p, hsa-miR-889-3p, hsa-miR-891a-5p, hsa-miR-892c-3p, hsa-miR-9-5p, hsa-miR-93-3p, hsa-miR-96-3p

microRNA set: UBE2E1
